positive regulation of T cell mediated cytotoxicity directed against tumor cell target
Macaca mulatta, Gene Ontology annotations

Any process that activates or increases the frequency, rate, or extent of T cell mediated cytotoxicity directed against a tumor cell target.

Identifier: GO:0002854
Synonyms: up regulation of T cell mediated cytotoxicity directed against tumor cell target; up-regulation of T cell mediated cytotoxicity directed against tumor cell target; upregulation of T cell mediated cytotoxicity directed against tumor cell target
Parent terms: is a positive regulation of T cell mediated cytotoxicity; is a positive regulation of T cell mediated immune response to tumor cell; is a regulation of T cell mediated cytotoxicity directed against tumor cell target
Regulates: positively regulates T cell mediated cytotoxicity directed against tumor cell target
Aspect: biological process
Evidence codes: IEA electronic annotation

Genes annotated directly (2):
- MR1 (major histocompatibility complex, class I-related): involved in, IEA
- SLC22A13 (solute carrier family 22 member 13): involved in, IEA
